# Sparse eyelashes

Organism: Homo sapiens
Source: Enrichr library DisGeNET
Set type: genes associated with a disease
Resource: https://www.disgenet.org

Genes (48):
- ALX1 (ALX homeobox 1)
- ALX4 (ALX homeobox 4)
- ANTXR1 (ANTXR cell adhesion molecule 1)
- APCDD1 (APC down-regulated 1)
- B3GALT6 (beta-1,3-galactosyltransferase 6)
- B4GALT7 (beta-1,4-galactosyltransferase 7)
- BANF1 (barrier to autointegration nuclear assembly factor 1)
- CDH3 (cadherin 3)
- CLDN1 (claudin 1)
- DKC1 (dyskerin pseudouridine synthase 1)
- DLX4 (distal-less homeobox 4)
- DOLK (dolichol kinase)
- DPH1 (diphthamide biosynthesis 1)
- DSG4 (desmoglein 4)
- DSP (desmoplakin)
- EBP (EBP cholestenol delta-isomerase)
- EDA (ectodysplasin A)
- EDAR (ectodysplasin A receptor)
- EDARADD (EDAR associated via death domain)
- EDNRA (endothelin receptor type A)
- FIG4 (FIG4 phosphoinositide 5-phosphatase)
- GJA1 (gap junction protein alpha 1)
- GJB2 (gap junction protein beta 2)
- GJB6 (gap junction protein beta 6)
- HR (HR lysine demethylase and nuclear receptor corepressor)
- ITGA3 (integrin subunit alpha 3)
- KANK2 (KN motif and ankyrin repeat domains 2)
- KREMEN1 (kringle containing transmembrane protein 1)
- KRT25 (keratin 25)
- KRT74 (keratin 74)
- LIPH (lipase H)
- LMNA (lamin A/C)
- LPAR6 (lysophosphatidic acid receptor 6)
- MBTPS2 (membrane bound transcription factor peptidase, site 2)
- NECTIN1 (nectin cell adhesion molecule 1)
- NECTIN4 (nectin cell adhesion molecule 4)
- NHP2 (NHP2 ribonucleoprotein)
- NOP10 (NOP10 ribonucleoprotein)
- RMRP (RNA component of mitochondrial RNA processing endoribonuclease)
- RNU4ATAC (RNA, U4atac small nuclear)
- RPL21 (ribosomal protein L21)
- SAT1 (spermidine/spermine N1-acetyltransferase 1)
- SNRPE (small nuclear ribonucleoprotein polypeptide E)
- SOX18 (SRY-box transcription factor 18)
- TP63 (tumor protein p63)
- TRPS1 (transcriptional repressor GATA binding 1)
- VAC14 (VAC14 component of PIKFYVE complex)
- ZMPSTE24 (zinc metallopeptidase STE24)
